gastrulation (GO:0007369)
Caenorhabditis elegans, WormEnrichr library GO Biological Process GeneRIF Predicted zscore

Set type: genes predicted for the term from their co-expression with genes already linked to it

Genes (200):
afd-1, ain-2, alg-2, ama-1, ani-1, arid-1, atg-9, attf-3, B0511.12, baz-2, bet-2, bltp-2, C06B8.7, C52B9.8, cam-1, cbp-1, ccr-4, cdc-14, cdc-25.2, cdh-3, cdh-4, ced-11, ceh-58, chd-3, chd-7,
cip-2A, citk-1, clec-78, cmtr-1, cnk-1, cnt-2, coh-1, cpt-1, crb-1, csk-1, daf-1, daf-19, ddr-2, dgn-1, din-1, dip-2, dlg-1, dpy-21, dpy-22, dpy-27, dpy-28, ebax-1, efn-4, egl-27, egl-46,
elks-1, emb-5, epc-1, epn-1, F14B4.1, F20C5.6, F31A3.5, F46H5.4, F47G4.4, F53B3.5, fzr-1, gck-4, gei-4, gei-8, gex-2, gogo-1, grdn-1, hbl-1, hmp-1, hmp-2, hmr-1, hrpa-1, hrpr-1, hrpu-1, igcm-3,
ing-3, inx-3, jac-1, jmjd-2, K09F5.6, K10C3.4, kal-1, lam-3, lat-1, ldb-1, let-418, let-526, let-711, let-765, lgl-1, lin-13, lin-36, lin-59, lron-11, lst-6, M01B12.4, mab-20, maco-1, magi-1, mbk-2,
mcd-1, mel-11, mep-1, mig-38, miz-1, mrck-1, mtm-3, mtm-5, ncam-1, nhl-2, nlr-1, nosr-1, npp-3, npp-7, nurf-1, osg-1, pat-3, pbrm-1, pis-1, pkn-1, plx-1, plx-2, pop-1, ppm-1.D, pqe-1,
pqn-15, pqn-20, pqn-41, pqn-59, pqn-65, pqn-80, pqn-87, prp-8, ptp-3, R04E5.8, R09E10.5, rbm-26, rbr-2, rga-9, rho-1, rig-4, rin-1, sam-10, sax-3, sax-7, scc-3, sdn-1, set-16, set-19, set-26,
skr-21, sma-1, smc-3, snf-6, snrp-200, sop-2, sop-3, sor-1, spat-3, spc-1, spk-1, src-1, ssl-1, sup-17, sup-26, sup-37, sur-2, swsn-1, swsn-4, swsn-7, syd-2, syg-2, T09B4.5, T26C12.3, tam-1,
ten-1, tmem-131, toca-1, tol-1, top-2, tres-1, trr-1, tsct-2, unc-33, unc-34, unc-40, unc-70, unc-71, unc-84, vab-1, vps-50, W03G11.4, wnk-1, xpo-1, Y48G1C.8, Y50D7A.8, Y75B8A.6, zfp-1, zoo-1, ztf-6
